Organism: Homo sapiens
Source: Harmonizome dataset GeneRIF Biological Term Annotations
Set type: biological term
Association: gene-biological term associations from literature-supported statements describing functions of genes
Measurement: association by literature curation

Genes (730):
CD70, TNIP1, FBXW7, FIS1, PECAM1, CXCR4, CD274, SH2D1A, LTF, CD53, IL15, ITGB7, HRAS, XIST, CD52, PSCA, CCR8, PLAT, IL36R, MT-CO1, EZR, PALS1, TERF1, CXCL16, PPOX,
MIR17, TXN, PPARG, ECT2, LAMA3, CCR5, TAP2, PF4V1, CLECL1, GSR, DDIT4, RALGAPA1, XAGE1B, DPP4, PITX3, F3, PARP1, SLAMF1, TLR2, FAAH, TERF2IP, SIRPA, SOX5, PLS3, PHLDA1,
DAXX, TRPM7, IL12B, USF2, CDK9, LY6K, IL18R1, PGLYRP1, NR1H3, RORC, LY75, LAMA5, RAG1, IL7R, DNM1, PIBF1, BRCA1, MTOR, KRAS, TRAF2, HIF1A, DCK, HFE, PLD1, TNFRSF10D,
ESR1, IL6ST, PDCD1, SAMHD1, DPP7, MAP4K1, SLC38A1, HLA-DRA, LAMP2, HLA-A, BCL10, DYRK1A, FGF7, HMMR, CTSK, POLQ, CAST, CD59, BID, AGTR1, CXCR1, KLF13, ADIPOR1, ADNP2, SMAD3,
IL6, WT1, HTR1A, LGALS1, CNN1, TRPV5, DOCK8, KIT, GRIN1, CTSC, CD80, TAPBP, CD40, CXCR5, IL17F, RELA, TNFRSF8, SLC2A4, FMR1, LGALS7, KLRC2, CD19, STX7, TRG, VAV1,
CD244, NEU3, CCL26, NOD2, SLPI, CCND1, VEGFA, SLC6A3, CDKN1A, ULBP2, KIR3DL1, IL2, PCNA, GSTT1, PRKCB, TGFB1, PLAU, GRN, IL1A, CD58, CXCL13, CD1B, TRAF3, ASGR1, PLAGL1,
STK10, ITGB2, SIVA1, EFNB1, KCNA3, SRD5A1, CSF2RA, MPZL2, LRRK2, NHEJ1, PTPRC, CD81, ERCC2, NFKB1, STAT5B, IL18, EFHD2, FOXP3, CXCR3, CD38, CCL18, ERCC4, THBS1, ASGR2, CNR1,
CD3D, SH2B3, CCL20, MEF2A, CCR4, BTNL8, ATM, LTA, CYP24A1, SNAR-E, GSTP1, BCL11B, APOBEC3G, NBN, FLT1, IGHE, LAMB3, CTSB, IL4I1, CUX1, FCER2, KLRK1, IFNG, FUT3, TTK,
STAT5A, NR4A2, SLC30A8, B2M, CD2, ITPR1, TRDV2, TIRAP, GPR15, KCNK5, PPP4R1, FOXP1, CD27, TRPM2, SSTR5, CXCL1, NGFR, CAPN10, TLR4, F2, WAS, CBLB, MYH9, ACADM, PLA2G2A,
NCS1, NHERF1, TRPV2, CD209, OPRD1, PRKCQ, CXCL9, SLC2A1, TAP1, PSEN2, HLA-B, NFE2L2, IL5, TCIRG1, SLC6A6, ITGAL, CD160, PF4, LGALS3, IL21R, AP1M1, SSTR2, NRAS, DDX3Y, PLA2G4A,
CYP1B1, CYP3A7, IL12A, IL7, YES1, HSPB1, NOS3, CCL21, SRC, NDFIP2, JUN, EFNB2, ICAM1, JAM3, SSTR3, APOA1, PRKAR1A, CD6, PRDM1, ICOSLG, PIK3CG, EPO, SUSD2, SNCA, MX1,
PDGFC, CD5, ADA, TNFRSF13C, KLC1, S100A7, SMC1A, IL23A, KIR3DL2, SUMF2, GCNT1, TG, MALT1, GZMM, ADRB2, KIDINS220, CAPN1, RXRA, ELAVL4, PRL, MTHFR, HAMP, GSTM1, CAV1, CD68,
TIMELESS, NUP153, CR1, NAMPT, ITGB1, OGG1, HSPA5, MAPK1, IL2RA, IL13, LGMN, MLH1, CASP9, GHSR, TRA, DTNBP1, BAG6, IL4, ADAR, NF1, DOCK2, CD28, LGALS9, MYD88, LYST,
GRIA3, SOD1, CXCR2, SLC38A4, EDN1, SOCS1, IL17A, KLRB1, HLA-G, NRG1, ARF1, KIR2DS2, IRF4, CCR7, ACSL5, TLR1, S100A4, GFPT2, ACTN4, NOX1, HCLS1, SIGLEC5, LAX1, FCRL6, CXCL8,
PTGS2, FCGR2B, CIITA, CHRNA7, IGF2BP3, DIAPH1, SHC1, PSMB11, P2RY2, ROBO2, TNFRSF9, ROPN1, IL9, BTLA, TERT, MIR24-1, CORT, JAK3, NOX5, CREM, DRD3, NR1H2, PNLIPRP2, APEX1, KIR2DS1,
VIM, CDKN2A, UNC13D, TRGV9, ZDBF2, FGF10, HLA-DRB1, CD69, PAX5, LAMP1, MYO1G, STAT1, HSPA4, PIK3CA, ADIPOQ, ITGAM, PRKCE, TRAF1, YY1, MIR126, IL27, TLR10, TNFSF11, XRCC3, SELPLG,
ENPP1, SPA17, MS4A1, CYCS, FOS, IL4R, DHX32, GZMA, IGF1, ZBTB16, HLA-F, PADI2, GZMB, HTR2A, CD1A, CX3CL1, SERPINE1, POMC, IHH, TEK, BCR, AOC3, AICDA, TRD, CFL1,
EFNB3, IDO1, PANX1, IFNL1, CXCR6, CD86, CRABP2, MAPK14, GTF2I, POLE, TNF, CD93, RAG2, NUDT1, FOXO1, PRKCI, CD163, ZAP70, ACKR3, HSPA1A, CD36, IFNL3, NCAM1, GSK3B, CD1E,
CEL, DMD, PIN1, FLT3LG, SP4, PDP1, CCL5, ERBB2, NFKBIA, HNRNPK, GMDS, MAP3K14, OPRM1, CD247, SLC38A2, GRK2, CTLA4, ACP5, IL10, ABCB1, IKZF1, ITGAV, TNFSF10, NCR1, XRCC1,
PIP5K1A, HRH4, CCNT1, AFP, XDH, BRCA2, KCNK9, VCAM1, TLR9, CFTR, ELMO1, B4GALT1, LRG1, ITGAE, RGS13, CX3CR1, EPHB3, PLSCR4, KIR2DL3, ADORA3, CHUK, HLA-DMB, MIR181B1, CD3G, KIF23,
PRF1, TP53, CCR2, RACGAP1, ARF6, EZH2, SLC11A1, TRB, DKC1, IGF1R, FH, STAT3, ADAM17, CD46, SSX4, KLRD1, STXBP2, KLRC1, TCL1A, AGT, SOCS3, ITGA4, DGKA, PLEC, RPS6KB1,
S1PR1, HMGB1, SRY, EP300, HSP90AA1, MICA, XCL1, AKAP1, HMOX1, CARD10, F2R, ACP3, SELL, EPHB6, TNFRSF4, MCAM, FCGR3A, CCL2, CXCL11, CDH1, FASLG, IFN1@, MUC1, CASP3, PIK3R1,
BCL2, STAT6, JUNB, CCR6, FERMT3, CD8A, SSTR1, ROBO1, CYP2A6, EPOR, CARD11, KCNK3, MEST, UTS2R, NPM1, MMP1, IL1B, APBA2, SOD2, GMFG, NOS2, TNFRSF10B, NOTCH2, DRD5, NRP1,
IL22, EIF2AK2, TLR3, CDKN1B, H2AX, CR2, HPRT1, CTPS1, NT5E, TGFB2, HLA-DQA1, ERCC1, NEU1, AHR, STAT4, LAMC2, CASP8, PRKCA, RDX, IKBKG, BSG, ST6GAL1, CHODL, FSCN1, CXCL5,
CYP1A1, TRPV1, FCGR2A, CEACAM1, NOS1, CD47, FADD, TLR7, NOTCH1, CALCA, USP36, RGS1, ADGRG1, GATA3, P2RX7, TNFSF13B, PAK2, SYK, PMEL, FOXO3, SRGN, MMP2, MMP9, LCK, CSK,
CCL4, USP17L2, MSN, PRLR, TRPV6, LTB, ENPP2, TP63, ADORA2B, E2F1, OTUD6B, CYP3A4, NQO1, RAP1A, ANXA1, DDIT3, GSN, CLC, HGF, TNFSF15, ELP6, CD40LG, BIRC3, NAT2, CDK4,
TIMP1, CD4, BRD3, SMARCA4, SSTR4, NUP98, MYO18A, CHRM5, CD226, USF1, REL, TRPM4, CYP3A5, CD2AP, SP1, JAK2, ADORA2A, TWIST1, POU1F1, SLC25A13, HAVCR1, ABL1, PTPN6, CDC42, CCL27,
ANXA5, ICOS, C3, KIR2DL2, IKBKB, SDC4, LGALS3BP, FAS, BRAF, ITGAX, C4B, RASGRP1, AKT1, ACTR2, ADGRE5, ENTPD1, GRIN2B, FZR1, KDR, TBX21, CD99, CCL3, CD82, S100B, MMP3,
TCF3, TFRC, ICAM3, ANPEP, ATR, CD44, DEFB4A, IL21, RRM1, CXCL10, SPN, ADNP, OS9, HAVCR2, GCSAM, RB1, BAX, RAC1, OPRK1, ALCAM, BDKRB2, BDNF, HSBP1, NLRC5, SELE,
KLRG1, TNFRSF10A, MPL, CXCL12, ESR2

Gene list: lymphocytes
